Chryseobacterium sp. StRB126: curated Gene Ontology annotations
Source: UniProt-GOA
Evidence codes: IDA direct assay

carboxylic ester hydrolase activity (molecular function, GO:0052689)
- aidC (Metallo-beta-lactamase domain-containing protein): enables, IDA PMID:22941089
